Disease: spastic paraplegia 82, autosomal recessive
Species: Homo sapiens
Database: GenCC gene-disease validity submissions
Identifier: MONDO:0032906

Genes (1):
- PCYT2 (phosphate cytidylyltransferase 2, ethanolamine): moderate (autosomal recessive, Ambry Genetics); strong (autosomal recessive, Labcorp Genetics (formerly Invitae)) PMID:31637422 PMID:32889549; definitive (autosomal recessive, G2P) PMID:31637422 PMID:32889549; strong (autosomal recessive, PanelApp Australia) PMID:31637422; 1 more
